# sulfaphenazole

Organism: Homo sapiens
Source: DSigDB
Evidence: PubChem bioassay activity

Targets (3):
- CYP3A4 (cytochrome P450 family 3 subfamily A member 4): Potency 0.1259 uM; Potency 3.1623 uM; Potency 7.9433 uM
- CYP2C9 (cytochrome P450 family 2 subfamily C member 9): Potency 0.0501 uM; Potency 0.3981 uM
- NFKB1 (nuclear factor kappa B subunit 1): Potency 7.0795 uM
